Organism: Homo sapiens
Source: DisGeNET, curated associations
Class: Neoplastic Process

Associated genes (36):
- ALOX5 (arachidonate 5-lipoxygenase): score 0.30; CTD; 1 papers
- APC (APC regulator of Wnt signaling pathway): score 0.30; CTD; 5 papers
- ATP1A1 (ATPase Na+/K+ transporting subunit alpha 1): score 0.30; CTD; 2 papers
- ATP2A3 (ATPase sarcoplasmic/endoplasmic reticulum Ca2+ transporting 3): score 0.30; CTD; 1 papers
- ATP2B3 (ATPase plasma membrane Ca2+ transporting 3): score 0.30; CTD; 1 papers
- BCL2 (BCL2 apoptosis regulator): score 0.30; CTD; 2 papers
- BCL2L1 (BCL2 like 1): score 0.30; CTD; 1 papers
- CACNA1D (calcium voltage-gated channel subunit alpha1 D): score 0.30; CTD; 2 papers
- CTNNB1 (catenin beta 1): score 0.30; CTD; 2 papers
- CYP1B1 (cytochrome P450 family 1 subfamily B member 1): score 0.30; CTD; 1 papers
- GJA1 (gap junction protein alpha 1): score 0.30; CTD; 1 papers
- GJB1 (gap junction protein beta 1): score 0.30; CTD; 1 papers
- IGF1 (insulin like growth factor 1): score 0.30; CTD; 1 papers
- KCNJ5 (potassium inwardly rectifying channel subfamily J member 5): score 0.30; CTD; 2 papers
- KRAS (KRas proto-oncogene, GTPase): score 0.30; CTD; 4 papers
- MTRR (5-methyltetrahydrofolate-homocysteine methyltransferase reductase): score 0.30; CTD; 1 papers
- MUC2 (mucin 2, oligomeric mucus/gel-forming): score 0.30; CTD; 1 papers
- NF1 (neurofibromin 1): score 0.30; CTD; 1 papers
- PRL (prolactin): score 0.30; CTD; 2 papers
- PTMA (prothymosin alpha): score 0.30; CTD; 1 papers
- SELENOP (selenoprotein P): score 0.30; CTD; 1 papers
- SLC19A1 (solute carrier family 19 member 1): score 0.30; CTD; 1 papers
- TCN2 (transcobalamin 2): score 0.30; CTD; 1 papers
- TP53 (tumor protein p53): score 0.30; CTD; 1 papers
- TSHR (thyroid stimulating hormone receptor): score 0.30; CTD; 1 papers
- TXNRD1 (thioredoxin reductase 1): score 0.30; CTD; 1 papers
- VHL (von Hippel-Lindau tumor suppressor): score 0.30; CTD; 1 papers
- AIP (AHR interacting HSP90 co-chaperone): score 0.30; CTD; 1 papers
- ABCG2 (ATP binding cassette subfamily G member 2 (JR blood group)): score 0.30; CTD; 1 papers
- SUZ12 (SUZ12 polycomb repressive complex 2 subunit): score 0.30; CTD; 1 papers
- AMACR (alpha-methylacyl-CoA racemase): score 0.30; CTD; 1 papers
- TRPM7 (transient receptor potential cation channel subfamily M member 7): score 0.30; CTD; 1 papers
- MIR144 (microRNA 144): score 0.30; CTD; 1 papers
- MIR345 (microRNA 345): score 0.30; CTD; 1 papers
- MIR425 (microRNA 425): score 0.30; CTD; 1 papers
- MIR497 (microRNA 497): score 0.30; CTD; 1 papers

Disease: Adenoma, Trabecular
UMLS: C0205651
